# Incidentalome_PREGEN_DRAFT

Organism: Homo sapiens
Source: PanelApp Australia gene panels (green: diagnostic grade; amber: borderline; red: low evidence)

Imported to facilitate update work. Do not use while labeled as DRAFT

Genes on the panel (173):
- ABL1: red, (unknown)
- ACTA2: green, (unknown)
- ACTC1: red, (unknown)
- APC: green, (unknown)
- APP: green, (unknown)
- ARL11: green, (unknown)
- ATM: green, (unknown)
- ATP7B: green, (unknown)
- BAP1: green, (unknown)
- BCL2: green, (unknown)
- BCL6: green, (unknown)
- BCR: green, (unknown)
- BIRC3: green, (unknown)
- BMPR1A: green, (unknown)
- BRAF: green, (unknown)
- BRCA1: green, (unknown)
- BRCA2: green, (unknown)
- C9orf72: green, (unknown)
- CACNA1S: green, (unknown)
- CCDC6: green, (unknown)
- CCND1: green, (unknown)
- CDH1: amber, (unknown)
- CDK4: green, (unknown)
- CDKN2A: green, (unknown)
- CHEK2: green, (unknown)
- CHMP2B: green, (unknown)
- COL3A1: green, (unknown)
- CREB3L1: green, (unknown)
- CREB3L2: green, (unknown)
- CSF3R: green, (unknown)
- CST3: green, (unknown)
- DDIT3: green, (unknown)
- DIRC3: green, (unknown)
- DSC2: green, (unknown)
- DSG2: green, (unknown)
- DSP: green, (unknown)
- EGFR: green, (unknown)
- ELAC2 (elaC ribonuclease Z 2): green, (unknown)
- EPCAM (epithelial cell adhesion molecule): green, (unknown)
- EPHB2: green, (unknown)
- ERC1: green, (unknown)
- ETV6: green, (unknown)
- EWSR1: green, (unknown)
- FBN1: green, (unknown)
- FGFR1: green, (unknown)
- FGFR3: red, (unknown)
- FIP1L1: green, (unknown)
- FLCN: green, (unknown)
- FLT3: green, (unknown)
- FOXE1: green, (unknown)
- FOXP1 (forkhead box P1): green, (unknown)
- FUS (FUS DNA/RNA binding protein): green, (unknown)
- GBA1: green, (unknown)
- GLA: green, (unknown)
- GOLGA5: green, (unknown)
- GRN: green, (unknown)
- HLA-DRB1: green, (unknown)
- HMGA2: green, (unknown)
- HNF1B: green, (unknown)
- HOXB13: green, (unknown)
- IDH1: green, (unknown)
- IDH2: green, (unknown)
- IGHG1: green, (unknown)
- IGHV3-21: green, (unknown)
- IGHV4-34 (immunoglobulin heavy variable 4-34): green, (unknown)
- ITM2B: green, (unknown)
- KCNH2: green, (unknown)
- KCNQ1: green, (unknown)
- KHDC3L (KH domain containing 3 like, subcortical maternal complex member): green, (unknown)
- KIT (KIT proto-oncogene, receptor tyrosine kinase): green, (unknown)
- KRAS: green, (unknown)
- LMNA: green, (unknown)
- LRRFIP2: green, (unknown)
- LZTR1: green, (unknown)
- MALT1: green, (unknown)
- MANF: green, (unknown)
- MAPT: green, (unknown)
- MDM2: green, (unknown)
- MEN1 (menin 1): green, (unknown)
- MET: green, (unknown)
- MGMT: green, (unknown)
- MLH1: green, (unknown)
- MLH3: green, (unknown)
- MSH2: green, (unknown)
- MSH6: green, (unknown)
- MSMB (microseminoprotein beta): green, (unknown)
- MSR1: green, (unknown)
- MUTYH: green, (unknown)
- MYBPC3: green, (unknown)
- MYH11: green, (unknown)
- MYH7: green, (unknown)
- MYL2: green, (unknown)
- MYL3: green, (unknown)
- NABP1: green, (unknown)
- NBN: green, (unknown)
- NCOA4: green, (unknown)
- NDUFA13 (NADH:ubiquinone oxidoreductase subunit A13): green, (unknown)
- NF2: green, (unknown)
- NFKBIA: green, (unknown)
- NKX2-1: green, (unknown)
- NLRP7: green, (unknown)
- NOTCH3: green, (unknown)
- NPM1: green, (unknown)
- NR4A3: green, (unknown)
- NTRK1: green, (unknown)
- NUMA1: green, (unknown)
- PALB2: green, (unknown)
- PCM1: green, (unknown)
- PDGFRA: green, (unknown)
- PDGFRB: green, (unknown)
- PIK3CA: green, (unknown)
- PKP2: green, (unknown)
- PML (PML nuclear body scaffold): green, (unknown)
- PMS1: green, (unknown)
- PMS2: green, (unknown)
- POT1: green, (unknown)
- PPARG: green, (unknown)
- PRKAG2: green, (unknown)
- PRKAR1A: green, (unknown)
- PRLR: green, (unknown)
- PSEN1: green, (unknown)
- PSEN2: green, (unknown)
- PTEN: green, (unknown)
- PTPN3: green, (unknown)
- RARA: green, (unknown)
- RB1: green, (unknown)
- RET: green, (unknown)
- RNASEL: green, (unknown)
- RPS14: green, (unknown)
- RPS20: green, (unknown)
- RUNX1: green, (unknown)
- RYR1: green, (unknown)
- RYR2: green, (unknown)
- SCN5A: amber, (unknown)
- SDHA: red, (unknown)
- SDHAF2: amber, (unknown)
- SDHB: amber, (unknown)
- SDHC: green, (unknown)
- SDHD: red, (unknown)
- SMAD3: red, (unknown)
- SMAD4: amber, (unknown)
- SNCA: green, (unknown)
- SNCB: green, (unknown)
- SQSTM1: amber, (unknown)
- SRD5A2: amber, (unknown)
- STAT5B: red, (unknown)
- STK11: amber, (unknown)
- SUFU (SUFU negative regulator of hedgehog signaling): red, (unknown)
- TACC1: red, (unknown)
- TACC3: red, (unknown)
- TAF15: red, (unknown)
- TARDBP: green, (unknown)
- TBL1XR1: red, (unknown)
- TCF12: red, (unknown)
- TET2: red, (unknown)
- TFG: red, (unknown)
- TGFBR1: red, (unknown)
- TGFBR2: red, (unknown)
- TMEM43 (transmembrane protein 43): amber, (unknown)
- TNNI3: red, (unknown)
- TNNT2: red, (unknown)
- TP53: amber, (unknown)
- TPM1: amber, (unknown)
- TPR: red, (unknown)
- TREM2: amber, (unknown)
- TRIM24: red, (unknown)
- TRIM27: red, (unknown)
- TRIM33: red, (unknown)
- TYROBP: green, (unknown)
- VCP: green, (unknown)
- VHL: amber, (unknown)
- WT1 (WT1 transcription factor): red, (unknown)
- ZBTB16: red, (unknown)
